Organism: Drosophila melanogaster
Source: FlyBase phenotype annotations (phenotypic class, or the anatomical structure affected)

Genes whose perturbation gives this phenotype (1):
- mid (midline): mid<1> PMID:16499900; mid<GA174> PMID:16499900

Phenotype: abdominal neuroblast NB1-1
Neuroblast NB1-1 found in an abdominal segment. It generates subperineurial glia as well as neurons (Schmid et al., 1999; Beckervordersandforth et al., 2008). It is a type II neuroglioblast and its glial progeny are part of its Notch ON hemilineage (Udolph et al., 2001). It does not produce a secondary lineage (Lacin and Truman, 2016).
Identifier: FBbt:00001373
Synonyms: A1-A9 neuroblast 16; A1-A9 neuroblast NB1-1; abdominal neuroblast 16; abdominal neuroblast NB1-1; NB1-1A; neuroblast 16 of abdominal segment
Parent terms: is a neuroblast NB1-1; is a abdominal neuroblast; is a type II neuroglioblast
